Organism: Homo sapiens
Source: Blood transcription modules (Li and others, 2014)

Genes (12):
CD3D, CD3E, CD40LG, CD8A, CXADR, ITGA4, LILRB1, LILRB2, LILRB3, LILRB4, TYROBP, VCAM1

Module: T cell surface, activation (M36)
